# PMC6544433-elife-41641-supp2.xlsx-Sheet1-Sanz DN2 Up

Organism: Homo sapiens
Source: Enrichr library Rummagene signatures
Set type: gene sets mined from supplementary tables of open-access papers
Resource: https://rummagene.com/

Labelled up (357):
RCAN1, MYO1F, COQ2, CREM, WASF1, SNX30, TREM1, CD84, CD19, SMOC2, IQGAP2, SCPEP1, CMTM4, CD101, ACSL1, LILRA1, SIGLEC1, TRIM8, TTYH3, TTC38, ADAP2, ITGAX, TLR5, ZMAT3, DYNLT1,
CORO1C, KCNJ11, CIB1, HCST, PEBP4, DAB2, RASSF2, ATXN1, LITAF, PPM1L, NAAA, CAMK2D, RNASE3, ARFGAP3, ATOSB, PHACTR2, GPCPD1, FGR, BTBD3, PXK, RDH10, THEMIS2, SNX9, PTK2, SLC31A2,
CLEC2D, LRRC32, MPZL1, ZEB2, SH3BP2, SNTB1, NPTN, P2RY13, ATF3, CMTM3, PTPN12, LILRA4, YWHAH, CSF1R, S100A6, PTAFR, PLXNC1, BCL11B, SLCO4C1, MS4A7, APLP2, MYLIP, FCRL5, RAB11FIP1, IRAG2,
MTMR12, RFTN1, INPP5F, SECTM1, SDC3, SIGLECL1, LAPTM4A, SLC2A13, TRIB1, CERK, GRAP2, ANO8, CUX1, GBP3, GNAZ, NDRG4, CASP1, FCGR2B, HSPB1, ENC1, FADS1, BCAR3, ABHD4, SEC61B, PRKCH,
SPRED1, CST7, ABR, GLRX2, CD68, EMP3, ZBTB32, CPEB2, CYRIA, NEK3, RTN3, GRN, RIN3, PPP1R14A, NOD2, SERPINB8, PTPRC, ADAM15, CAMKK2, MS4A14, ARL4C, SLC12A8, SERTAD3, CMKLR1, MYL12A,
BCL6, SH2B3, SIGLEC24P, KLF4, CA8, MPEG1, CMTM1, PECAM1, TMEM71, NACC2, SPATA13, GPD2, TTC28, CFP, MEF2A, FCRLA, PAK1, GLIPR1, AGO4, INAFM2, PSD2, ALDH3B1, MAP2, FNIP2, CHN2,
FCGR3B, MRPS27, MYL12B, LILRB1, CTSC, AICDA, INSR, CLEC4A, TMSB4X, SLC47A1, CST3, TRERF1, ZNF703, SOX5, CMTM6, RNF11, SLA, TBKBP1, LIMS1, RGS2, PLCL1, GIMAP4, JAZF1, CD14, NETO1,
PTPN22, IL1RN, SPRY2, LIPA, LRRC25, CD164, RAPGEF6, SYT1, SFT2D2, NIPSNAP3A, DTX1, SLC47A2, B4GALT5, LILRA2, ADARB1, PTTG1IP, TIGD3, MAPKAPK3, SLC11A1, TNFRSF19, SOCS6, DAPP1, DST, KIF1B, CD63,
DGKK, RASGRP4, NOTCH2, SLC25A29, RAC1, VAMP3, GPR18, MAF, RBPMS2, LILRA3, FRMPD3, PTGS2, LRP1, SMIM14, ADGRE1, FZD3, IL1B, CDK5R1, MTSS1, TSPO, H2AZ2, CTSB, FOXO3, TUBB6, CPPED1,
RASAL1, CX3CR1, METRNL, FGD4, RNF144A, CDC42EP3, SBK1, TIMP1, LILRB5, MOXD1, NFATC2, BHLHE40, PHEX, ABHD6, EGR2, KNL1, IL10RA, STAB1, FCGR2A, CBLB, ADAP1, CYP51A1, PHF2, PTP4A2, ASAH1,
ZNF385A, CPM, RCBTB2, TRPS1, GBP1, GDA, SRGAP2, CCNG2, TOX2, CD72, MYO6, RAB3D, CLN8, NFIL3, SUSD5, PACSIN2, NEB, SRXN1, ETF1, CEMIP2, UBASH3B, DGKH, PLXNB2, HCK, E2F7,
FUCA2, GABARAPL2, LGMN, GPR137B, SLC37A2, GDI2, SAT1, ABHD17B, LILRA6, PSAP, LGALS1, PLXND1, NRCAM, RNASE2, SUSD1, IRAK3, SYK, FCGR3A, GIMAP6, SERPINB6, LILRB2, ZNF25, TBX21, ACP3, DPYD,
PLEKHO1, TFEC, CCDC88A, ATG3, MAP4K3, ACSL4, ZFAND5, IFNLR1, SERPINB1, RAP2A, TSPAN14, ARL4D, MNDA, FCRL3, KLF3, PRKD3, FCRL2, LRRK2, LRP1B, NIPSNAP3B, FGF2, MIDN, EHBP1L1, LCP2, CYTH4,
CISH, MAP3K8, TENT5A, SNX18, EEIG2, FCGR2C, SLC7A7, PYHIN1, IRF2BP2, KLHL2, GSTP1, RGCC, GBP2, PTPRS, BLVRB, DNMBP, NKG7, SYT11, GOLGA7, IFI30, PTPN2, H2AZ1, HMOX1, EEA1, GAS7,
RELT, MYOF, ARHGEF10, AGTPBP1, REPS2, FTH1, TK2

Study: PMC6544433
